Bronchial artery_CT1_endothelial cell of artery
Homo sapiens, Harmonizome dataset HuBMAP ASCT+B Annotations

Link: http://purl.obolibrary.org/obo/CL_1000413
Set type: cell type
Association: gene-cell type associations from curated genetic association studies
Measurement: association by various assays and literature curation

Genes (11):
- BMX (BMX non-receptor tyrosine kinase)
- CLDN5 (claudin 5)
- CLEC14A (C-type lectin domain containing 14A)
- DKK2 (dickkopf Wnt signaling pathway inhibitor 2)
- ECSCR (endothelial cell surface expressed chemotaxis and apoptosis regulator)
- EFNB2 (ephrin B2)
- GJA5 (gap junction protein alpha 5)
- IGFBP3 (insulin like growth factor binding protein 3)
- NOTCH4 (notch receptor 4)
- PECAM1 (platelet and endothelial cell adhesion molecule 1)
- VWF (von Willebrand factor)
